HSPA4L (Homo sapiens): relations recorded in MSigDB transcription factor motif sets

HSPA4L has its expression controlled by HLF; NRF1; RORA.